Organism: Homo sapiens
Source: Enrichr library HuBMAP ASCTplusB augmented 2022
Set type: marker genes of a cell type
Resource: https://hubmapconsortium.github.io/ccf-asct-reporter/

Genes (103):
TMEM235, SLC6A17, GDA, MYBPC1, NSG1, DRD1, CCDC184, MCHR2, SOHLH1, FNDC5, CARNS1, GAPDHP74, NGEF, GPR6, KCNH3, HTR2A, SEPHS1P6, RTN1, ZNF365, NTSR2, SLC60A1, OPN4, C4orf50, KNCN, HTR1E,
HPCA, KCNK4, LOC105373592, LL0XNC01-16G2.1, RAPGEF4, CLCA4, NDRG4, OR14I1, CRMP1, KIF5C, SFTPC, CACNG3, MAP6, ADAMTS8, AK5, RP11-707M1.1, VIP, BEX1, LYPD8, OPALIN, ANO3, ZNF831, ANKRD24, CLIP3, CAMK2A,
CABP1, CHGB, VAT1L, RBP4, TMEM35A, CDH9, CDK5R1, NRGN, HIPK4, CBLN4, MEPE, AIFM3, CIDEA, DRD5, PRKCG, CCK, ABCG8, GDAP1L1, CHRM1, HHATL, RXFP1, TAGLN3, HTR6, SYN2, TMEM178A,
ETNPPL, LRTM2, PDE2A, GNG3, SLC22A6, C14orf132, CREG2, CHRNB2, KLK7, ICAM5, CADM3, NMNAT2, NECAB1, KCTD4, GAP43, CA7, CORO2B, SSTR3, RASAL1, PRB2, CPNE6, HTR4, DDN, TMEM151B, RNF112,
EXTL1, PKIA, SEC14L5

Gene set: Exc L5 FEZF2 CSN1S1 - Brain
